Set: Regulation of Vascular Associated Smooth Muscle Cell Proliferation (GO:1904705)
Species: Homo sapiens
Database: Enrichr library GO Biological Process 2026
Set type: genes annotated to a Gene Ontology biological process
Resource: http://www.geneontology.org/

Genes (40):
- ADAMTS1 (ADAM metallopeptidase with thrombospondin type 1 motif 1)
- ADIPOQ (adiponectin, C1Q and collagen domain containing)
- APLN (apelin)
- BMP4 (bone morphogenetic protein 4)
- BMPR1A (bone morphogenetic protein receptor type 1A)
- CDKN1A (cyclin dependent kinase inhibitor 1A)
- CDKN1B (cyclin dependent kinase inhibitor 1B)
- CNN1 (calponin 1)
- DNMT1 (DNA methyltransferase 1)
- EFEMP2 (EGF-like fibulin extracellular matrix protein 2)
- ERN1 (endoplasmic reticulum to nucleus signaling 1)
- FGF2 (fibroblast growth factor 2)
- FGF9 (fibroblast growth factor 9)
- FOXJ2 (forkhead box J2)
- GJA1 (gap junction protein alpha 1)
- GPER1 (G protein-coupled estrogen receptor 1)
- HTR1B (5-hydroxytryptamine receptor 1B)
- IGF1 (insulin like growth factor 1)
- IGFBP5 (insulin like growth factor binding protein 5)
- IL10 (interleukin 10)
- JUN (Jun proto-oncogene, AP-1 transcription factor subunit)
- LDLRAP1 (low density lipoprotein receptor adaptor protein 1)
- MEF2C (myocyte enhancer factor 2C)
- MEF2D (myocyte enhancer factor 2D)
- MFN2 (mitofusin 2)
- MMP2 (matrix metallopeptidase 2)
- MMP9 (matrix metallopeptidase 9)
- NR4A3 (nuclear receptor subfamily 4 group A member 3)
- P2RY6 (pyrimidinergic receptor P2Y6)
- PDCD4 (programmed cell death 4)
- PDGFB (platelet derived growth factor subunit B)
- PPARG (peroxisome proliferator activated receptor gamma)
- PRKG1 (protein kinase cGMP-dependent 1)
- PTEN (phosphatase and tensin homolog)
- RGCC (regulator of cell cycle)
- SOD2 (superoxide dismutase 2)
- TAFA5 (TAFA chemokine like family member 5)
- TGFB3 (transforming growth factor beta 3)
- TPM1 (tropomyosin 1)
- XBP1 (X-box binding protein 1)
